Organism: Rattus norvegicus
Source: Rat Genome Database disease ontology annotations
Evidence codes: ISO sequence orthology; ISS sequence or structural similarity

Genes annotated directly (4):
- Pten (phosphatase and tensin homolog): ISO from ClinVar PMID:10051160; ISO from ClinVar PMID:10468583; ISS from MouseDO
- Pik3ca (phosphatidylinositol-4,5-bisphosphate 3-kinase, catalytic subunit alpha): ISO from ClinVar PMID:15016963
- Sdhd (succinate dehydrogenase complex subunit D): ISO from ClinVar PMID:25741868
- Sdhb (succinate dehydrogenase complex iron sulfur subunit B): ISO from ClinVar PMID:17376234

Further genes annotated to more specific terms (5):
Akt1 Egfr Fgfr2 Klln Sec23b

Disease: Cowden syndrome
A hamartoma syndrome characterized by multiple noncancerous, tumor-like growths (hamartomas) and an increased risk of certain forms of cancer, especially breast, thyroid and endometrium.
Identifier: DOID:6457
Synonyms: CD; cerebellum dysplastic gangliocytoma; cerebellum dysplastic gangliocytomas; Cowden's disease; Cowden's syndrome; Cowden disease
Parent terms: is a hamartoma syndrome
Child terms with annotated genes: Cowden syndrome 1 (5); Cowden syndrome 4 (2); Cowden syndrome 5 (1); Cowden syndrome 6 (1); Cowden syndrome 7 (1); Cowden-Like Syndrome (1)
